# neuromuscular process

Organism: Drosophila melanogaster
Source: Gene Ontology annotations
Aspect: biological process
Evidence codes: IBA biological aspect of ancestor; IGI genetic interaction; IMP mutant phenotype

Any process pertaining to the functions of the nervous and muscular systems of an organism.

Genes annotated directly (8):
- Nazo (nazo): involved in, IGI with CG3740 PMID:24586779
- Uba5 (Ubiquitin-like activating enzyme 5): involved in, IMP PMID:26872069
- CG13601 (uncharacterized protein): involved in, IBA
- Ufm1 (Ubiquitin-fold modifier 1): involved in, IMP PMID:26872069
- CG3740 (uncharacterized protein): involved in, IGI with Nazo PMID:24586779
- CG43998 (uncharacterized protein): involved in, IBA
- CG43999 (uncharacterized protein): involved in, IBA
- Atpalpha (Na pump alpha subunit): involved in, IMP PMID:12598616

Further genes annotated to more specific terms (18):
stum Eaat1 Trpgamma fln nan Stacl Tmc iav BaraA1 mir-279 Calx Cirl mir-317 ppk26 Ets96B nompC Zmynd10 ppk

Identifier: GO:0050905
Synonyms: neuromotor process; neuromuscular physiological process
Parent terms: is a nervous system process
Child terms with annotated genes: startle response (6); musculoskeletal movement (3); neuromuscular process controlling posture (11)
